# dynein heavy chain binding

Organism: Sus scrofa
Source: Gene Ontology annotations
Aspect: molecular function
Evidence codes: IBA biological aspect of ancestor; IEA electronic annotation

Binding to a heavy chain of the dynein complex.

Genes annotated directly (5):
- DNALI1 (dynein axonemal light intermediate chain 1): enables, IBA; IEA
- DYNC1LI1 (dynein cytoplasmic 1 light intermediate chain 1): enables, IBA; IEA
- DYNC2I1 (dynein 2 intermediate chain 1): enables, IEA
- DYNC2LI1 (dynein cytoplasmic 2 light intermediate chain 1): enables, IBA; IEA
- TRIM58 (tripartite motif containing 58): enables, IEA

Genes annotated directly: enables, IBA (7):
DYNC1LI2 DNAI3 DNAI4 DYNC1I1 DYNC2I2 DNAI1 DNAI2

Identifier: GO:0045504
Parent terms: is a protein binding
